microRNA set: carbohydrate binding (GO:0030246)
Species: Homo sapiens
Database: miEAA, GO Annotations indirect mature

microRNAs (461):
hsa-let-7b-5p, hsa-let-7c-3p, hsa-miR-1-3p, hsa-miR-101-3p, hsa-miR-106a-3p, hsa-miR-106b-5p, hsa-miR-10a-5p, hsa-miR-1200, hsa-miR-1207-5p, hsa-miR-122-5p, hsa-miR-1224-5p, hsa-miR-1225-3p, hsa-miR-1226-5p, hsa-miR-1236-3p, hsa-miR-1237-3p, hsa-miR-1237-5p, hsa-miR-124-3p, hsa-miR-1245b-3p, hsa-miR-1247-3p, hsa-miR-1248, hsa-miR-1249-5p, hsa-miR-1252-3p, hsa-miR-1253, hsa-miR-1257, hsa-miR-125a-5p,
hsa-miR-1262, hsa-miR-1266-5p, hsa-miR-127-3p, hsa-miR-127-5p, hsa-miR-1273h-3p, hsa-miR-1273h-5p, hsa-miR-1275, hsa-miR-128-3p, hsa-miR-1281, hsa-miR-1285-3p, hsa-miR-129-5p, hsa-miR-1304-3p, hsa-miR-130a-3p, hsa-miR-130a-5p, hsa-miR-130b-3p, hsa-miR-1321, hsa-miR-1324, hsa-miR-133a-3p, hsa-miR-1343-3p, hsa-miR-136-5p, hsa-miR-139-5p, hsa-miR-142-3p, hsa-miR-142-5p, hsa-miR-144-3p, hsa-miR-1468-3p,
hsa-miR-1470, hsa-miR-148a-3p, hsa-miR-148a-5p, hsa-miR-148b-3p, hsa-miR-149-3p, hsa-miR-149-5p, hsa-miR-150-5p, hsa-miR-151a-3p, hsa-miR-152-3p, hsa-miR-155-5p, hsa-miR-16-5p, hsa-miR-1827, hsa-miR-183-5p, hsa-miR-186-5p, hsa-miR-1908-5p, hsa-miR-1909-3p, hsa-miR-1910-5p, hsa-miR-1914-3p, hsa-miR-196a-3p, hsa-miR-1976, hsa-miR-19a-3p, hsa-miR-19b-3p, hsa-miR-203a-3p, hsa-miR-204-5p, hsa-miR-2114-3p,
hsa-miR-2116-5p, hsa-miR-214-5p, hsa-miR-215-3p, hsa-miR-216a-5p, hsa-miR-216b-5p, hsa-miR-218-5p, hsa-miR-22-3p, hsa-miR-22-5p, hsa-miR-223-3p, hsa-miR-2277-3p, hsa-miR-2278, hsa-miR-23a-3p, hsa-miR-23b-3p, hsa-miR-23c, hsa-miR-24-3p, hsa-miR-2467-5p, hsa-miR-25-3p, hsa-miR-25-5p, hsa-miR-2681-5p, hsa-miR-2682-3p, hsa-miR-26b-5p, hsa-miR-27a-3p, hsa-miR-27a-5p, hsa-miR-296-3p, hsa-miR-298,
hsa-miR-301a-3p, hsa-miR-301b-3p, hsa-miR-302a-5p, hsa-miR-302b-5p, hsa-miR-302c-3p, hsa-miR-302d-5p, hsa-miR-30a-5p, hsa-miR-30b-3p, hsa-miR-30c-1-3p, hsa-miR-30c-2-3p, hsa-miR-3116, hsa-miR-3133, hsa-miR-3140-5p, hsa-miR-3141, hsa-miR-3148, hsa-miR-3152-5p, hsa-miR-3158-5p, hsa-miR-3166, hsa-miR-3173-3p, hsa-miR-3175, hsa-miR-3179, hsa-miR-3187-5p, hsa-miR-3188, hsa-miR-3194-3p, hsa-miR-32-3p,
hsa-miR-3202, hsa-miR-320a-3p, hsa-miR-323a-5p, hsa-miR-329-3p, hsa-miR-335-5p, hsa-miR-340-5p, hsa-miR-342-3p, hsa-miR-345-5p, hsa-miR-34b-3p, hsa-miR-3529-3p, hsa-miR-3612, hsa-miR-3614-5p, hsa-miR-3616-3p, hsa-miR-362-3p, hsa-miR-3622b-5p, hsa-miR-3646, hsa-miR-3649, hsa-miR-3658, hsa-miR-3662, hsa-miR-3664-3p, hsa-miR-3665, hsa-miR-3666, hsa-miR-3667-5p, hsa-miR-3670, hsa-miR-3689a-3p,
hsa-miR-3689b-3p, hsa-miR-3689c, hsa-miR-3689d, hsa-miR-374a-5p, hsa-miR-374b-5p, hsa-miR-374c-5p, hsa-miR-375-3p, hsa-miR-377-3p, hsa-miR-377-5p, hsa-miR-378a-5p, hsa-miR-378g, hsa-miR-383-3p, hsa-miR-3925-5p, hsa-miR-3929, hsa-miR-3940-3p, hsa-miR-3941, hsa-miR-3945, hsa-miR-3975, hsa-miR-412-3p, hsa-miR-423-3p, hsa-miR-424-3p, hsa-miR-4252, hsa-miR-4253, hsa-miR-4254, hsa-miR-4264,
hsa-miR-4267, hsa-miR-4273, hsa-miR-4276, hsa-miR-4279, hsa-miR-4281, hsa-miR-4284, hsa-miR-4295, hsa-miR-4307, hsa-miR-4308, hsa-miR-4316, hsa-miR-4418, hsa-miR-4428, hsa-miR-4443, hsa-miR-4446-3p, hsa-miR-4447, hsa-miR-4463, hsa-miR-4468, hsa-miR-4469, hsa-miR-4472, hsa-miR-4475, hsa-miR-4476, hsa-miR-4477a, hsa-miR-4478, hsa-miR-4485-5p, hsa-miR-4488,
hsa-miR-4499, hsa-miR-449b-3p, hsa-miR-4505, hsa-miR-4514, hsa-miR-4518, hsa-miR-451b, hsa-miR-4525, hsa-miR-4533, hsa-miR-4534, hsa-miR-4537, hsa-miR-454-3p, hsa-miR-455-3p, hsa-miR-4636, hsa-miR-4643, hsa-miR-4645-5p, hsa-miR-4649-3p, hsa-miR-4651, hsa-miR-4665-5p, hsa-miR-4667-3p, hsa-miR-4668-5p, hsa-miR-4673, hsa-miR-4677-5p, hsa-miR-4680-5p, hsa-miR-4690-3p, hsa-miR-4692,
hsa-miR-4693-3p, hsa-miR-4696, hsa-miR-4697-3p, hsa-miR-4697-5p, hsa-miR-4698, hsa-miR-4701-3p, hsa-miR-4704-3p, hsa-miR-4706, hsa-miR-4710, hsa-miR-4721, hsa-miR-4722-3p, hsa-miR-4722-5p, hsa-miR-4723-5p, hsa-miR-4728-5p, hsa-miR-4735-5p, hsa-miR-4739, hsa-miR-4746-3p, hsa-miR-4747-5p, hsa-miR-4749-5p, hsa-miR-4751, hsa-miR-4756-5p, hsa-miR-4759, hsa-miR-4763-3p, hsa-miR-4764-3p, hsa-miR-4768-3p,
hsa-miR-4768-5p, hsa-miR-4771, hsa-miR-4772-3p, hsa-miR-4777-3p, hsa-miR-4779, hsa-miR-4781-5p, hsa-miR-4783-3p, hsa-miR-4789-3p, hsa-miR-4793-3p, hsa-miR-4797-3p, hsa-miR-4797-5p, hsa-miR-483-3p, hsa-miR-484, hsa-miR-485-5p, hsa-miR-486-3p, hsa-miR-495-3p, hsa-miR-495-5p, hsa-miR-498-5p, hsa-miR-5004-5p, hsa-miR-5010-5p, hsa-miR-504-5p, hsa-miR-505-3p, hsa-miR-508-5p, hsa-miR-509-3-5p, hsa-miR-509-5p,
hsa-miR-514a-3p, hsa-miR-514b-3p, hsa-miR-516a-3p, hsa-miR-516a-5p, hsa-miR-516b-3p, hsa-miR-5189-3p, hsa-miR-5189-5p, hsa-miR-5190, hsa-miR-5192, hsa-miR-5193, hsa-miR-5194, hsa-miR-5196-5p, hsa-miR-5197-3p, hsa-miR-5197-5p, hsa-miR-520f-3p, hsa-miR-526b-5p, hsa-miR-545-3p, hsa-miR-548aa, hsa-miR-548ac, hsa-miR-548aj-5p, hsa-miR-548ap-3p, hsa-miR-548aw, hsa-miR-548bb-3p, hsa-miR-548d-3p, hsa-miR-548e-5p,
hsa-miR-548f-5p, hsa-miR-548g-5p, hsa-miR-548h-3p, hsa-miR-548p, hsa-miR-548t-3p, hsa-miR-548v, hsa-miR-548x-5p, hsa-miR-548z, hsa-miR-555, hsa-miR-556-5p, hsa-miR-5571-5p, hsa-miR-5586-3p, hsa-miR-5589-5p, hsa-miR-5590-3p, hsa-miR-562, hsa-miR-5681a, hsa-miR-5685, hsa-miR-5688, hsa-miR-5692a, hsa-miR-5693, hsa-miR-5697, hsa-miR-5698, hsa-miR-5700, hsa-miR-5739, hsa-miR-5787,
hsa-miR-583, hsa-miR-596, hsa-miR-603, hsa-miR-608, hsa-miR-6086, hsa-miR-612, hsa-miR-6124, hsa-miR-619-3p, hsa-miR-625-5p, hsa-miR-637, hsa-miR-642a-3p, hsa-miR-642b-3p, hsa-miR-6499-3p, hsa-miR-650, hsa-miR-6500-3p, hsa-miR-6501-3p, hsa-miR-6507-5p, hsa-miR-6512-3p, hsa-miR-6514-3p, hsa-miR-6516-5p, hsa-miR-652-5p, hsa-miR-655-3p, hsa-miR-658, hsa-miR-660-3p, hsa-miR-663a,
hsa-miR-665, hsa-miR-6716-3p, hsa-miR-6720-5p, hsa-miR-6721-5p, hsa-miR-6722-3p, hsa-miR-6727-3p, hsa-miR-6731-5p, hsa-miR-6732-3p, hsa-miR-6732-5p, hsa-miR-6736-3p, hsa-miR-6736-5p, hsa-miR-6738-5p, hsa-miR-6739-3p, hsa-miR-6742-3p, hsa-miR-6747-3p, hsa-miR-6749-3p, hsa-miR-6752-5p, hsa-miR-6755-3p, hsa-miR-6756-5p, hsa-miR-6762-3p, hsa-miR-6766-5p, hsa-miR-6771-3p, hsa-miR-6773-3p, hsa-miR-6776-5p, hsa-miR-6777-5p,
hsa-miR-6778-3p, hsa-miR-6779-5p, hsa-miR-6780a-5p, hsa-miR-6781-3p, hsa-miR-6782-5p, hsa-miR-6783-3p, hsa-miR-6783-5p, hsa-miR-6785-5p, hsa-miR-6787-3p, hsa-miR-6787-5p, hsa-miR-6788-5p, hsa-miR-6791-3p, hsa-miR-6797-5p, hsa-miR-6799-5p, hsa-miR-6807-5p, hsa-miR-6808-5p, hsa-miR-6809-3p, hsa-miR-6811-3p, hsa-miR-6814-5p, hsa-miR-6817-3p, hsa-miR-6818-3p, hsa-miR-6823-3p, hsa-miR-6825-5p, hsa-miR-6828-5p, hsa-miR-6829-3p,
hsa-miR-6829-5p, hsa-miR-6833-3p, hsa-miR-6836-3p, hsa-miR-6838-3p, hsa-miR-6840-3p, hsa-miR-6842-5p, hsa-miR-6846-5p, hsa-miR-6847-3p, hsa-miR-6848-5p, hsa-miR-6849-3p, hsa-miR-6851-5p, hsa-miR-6852-5p, hsa-miR-6860, hsa-miR-6861-5p, hsa-miR-6862-5p, hsa-miR-6870-5p, hsa-miR-6873-3p, hsa-miR-6876-5p, hsa-miR-6878-5p, hsa-miR-6883-5p, hsa-miR-6884-5p, hsa-miR-6889-5p, hsa-miR-6890-3p, hsa-miR-6891-5p, hsa-miR-6893-5p,
hsa-miR-6894-5p, hsa-miR-7-5p, hsa-miR-7106-5p, hsa-miR-7110-3p, hsa-miR-7110-5p, hsa-miR-7111-5p, hsa-miR-7154-3p, hsa-miR-7156-5p, hsa-miR-7160-5p, hsa-miR-7162-5p, hsa-miR-744-5p, hsa-miR-7515, hsa-miR-760, hsa-miR-765, hsa-miR-766-3p, hsa-miR-766-5p, hsa-miR-7703, hsa-miR-7845-5p, hsa-miR-7847-3p, hsa-miR-7851-3p, hsa-miR-7854-3p, hsa-miR-7977, hsa-miR-8085, hsa-miR-8485, hsa-miR-875-3p,
hsa-miR-877-3p, hsa-miR-887-5p, hsa-miR-9-3p, hsa-miR-9-5p, hsa-miR-92a-2-5p, hsa-miR-939-3p, hsa-miR-940, hsa-miR-942-5p, hsa-miR-9500, hsa-miR-98-5p, hsa-miR-99a-5p
